GO term: elongin complex
Species: Macaca mulatta
Database: Gene Ontology annotations
Description: A transcription elongation factor complex that suppresses RNA polymerase II pausing, and may act by promoting proper alignment of the 3'-end of nascent transcripts with the polymerase catalytic site. Consists of a transcriptionally active Elongin A subunit (about 100 kDa) and two smaller Elongin B (about 18 kDa) and Elongin C (about 15 kDa) subunits.
Identifier: GO:0070449
Synonyms: elongin (SIII) complex; transcription elongation factor SIII complex; transcription factor B (SIII) complex
Parent terms: is a transcription elongation factor complex
Aspect: cellular component
Evidence codes: IBA biological aspect of ancestor; IEA electronic annotation

Genes annotated directly (6):
- ELOA (elongin A): part of, IEA; IBA
- ELOB (elongin B): part of, IEA; IBA
- ELOC (elongin C): part of, IBA; IEA
- EPOP (elongin BC and polycomb repressive complex 2 associated protein): colocalizes with, IEA
- F6XRN0: part of, IBA; IEA
- LOC106994494 (elongin-A3-like): part of, IBA; IEA
